GO term: positive regulation of nuclear-transcribed mRNA catabolic process, nonsense-mediated decay
Species: Drosophila melanogaster
Database: Gene Ontology annotations
Description: Any process that activates or increases the frequency, rate or extent of nuclear-transcribed mRNA catabolic process, nonsense-mediated decay.
Identifier: GO:2000624
Synonyms: positive regulation of mRNA breakdown, nonsense-mediated decay; positive regulation of mRNA catabolic process, nonsense-mediated; positive regulation of mRNA catabolism, nonsense-mediated; positive regulation of mRNA degradation, nonsense-mediated decay; positive regulation of nonsense-mediated mRNA decay; positive regulation of nuclear mRNA catabolic process, nonsense-mediated decay
Parent terms: is a positive regulation of mRNA catabolic process; is a regulation of nuclear-transcribed mRNA catabolic process, nonsense-mediated decay
Regulates: positively regulates nuclear-transcribed mRNA catabolic process, nonsense-mediated decay
Aspect: biological process
Evidence codes: IMP mutant phenotype

Genes annotated directly (1):
- Upf1 (Upf1 RNA helicase): involved in, IMP PMID:20145706
